Organism: Candida dubliniensis CD36
Source: Gene Ontology annotations
Aspect: molecular function
Evidence codes: IEA electronic annotation

Genes annotated directly (1):
- CD36_28650 (uncharacterized protein): enables, IEA

Further genes annotated to more specific terms (19):
- CD36_00400 (N-acetylphosphatidylethanolamine-hydrolyzing phospholipase D)
- CD36_16740 (uncharacterized protein)
- CD36_72520
- CD36_72560
- ISC1 (inositol phosphosphingolipid phospholipase)
- LIP1 (Lip1p)
- LIP10 (Lip10p)
- LIP2 (Lip2p)
- LIP3 (Lip3p)
- LIP4 (Lip4p)
- LIP6 (Lip6p)
- LIP7 (Lip7p)
- LIP8 (Lip8p)
- PLB1 (Plb1p)
- PLB2 (Plb2p)
- PLB3 (lysophospholipase)
- PLB4.5 (Plb4.5p)
- PLB5 (Plb5p)
- SPO1 (putative carboxylic ester hydrolase)

GO term: lipase activity
Catalysis of the hydrolysis of a lipid.
Identifier: GO:0016298
Parent terms: is a hydrolase activity, acting on ester bonds
Child terms with annotated genes: triacylglycerol lipase activity (11); phospholipase activity (8)
